Organism: Candida albicans SC5314
Source: Gene Ontology annotations
Aspect: biological process
Evidence codes: IBA biological aspect of ancestor; IEA electronic annotation

Genes annotated directly (1):
- TIP120 (Tip120p): acts upstream of or within, IEA | involved in, IBA

GO term: SCF complex assembly
The aggregation, arrangement and bonding together of a set of components to form the SKP1-Cullin/Cdc53-F-box protein ubiquitin ligase (SCF) complex.
Identifier: GO:0010265
Parent terms: is a protein-containing complex assembly
